# Myelofibrosis

Organism: Homo sapiens
Source: Enrichr library Rare Diseases AutoRIF ARCHS4 Predictions
Set type: genes associated with a disease
Resource: https://amp.pharm.mssm.edu/geneshot/

Genes (200):
HNRNPUL1, NRROS, AP5B1, MAPKAPK2, NOP53, DENND1C, DOCK2, TRAPPC10, LYN, RASSF5, PPP1R9B, TRABD, ADAM8, TMC6, PHRF1, IL4R, RAB35, MCL1, ZNF865, PRKCD, TLN1, TGFB1, ZNF710, ARHGAP27, SBNO2,
OGFR, ACIN1, GMIP, RNF166, DNM2, CLASRP, DCAF15, PIK3CD, ARHGEF2, APOBR, STK40, SART1, ARAP1, LCP1, LAPTM5, HCLS1, SPI1, GRK2, KDM2A, SMAP2, EHBP1L1, NFKB2, WDR1, PPM1M, REXO1,
ARRB2, TMC8, ZNF592, LENG8, TNFRSF14, ARHGEF18, DOK3, MINK1, TCIRG1, ATP2A3, ADCY7, MYH9, RAPGEF1, MYO1G, RHOG, CYBA, USF2, PARP10, IL10RA, ELF4, FLII, RPS6KA1, SHKBP1, TRIM25, OSCAR,
GRN, UPF1, HDAC7, PKN1, SUN2, TEP1, STAT5B, LGALS9, KDM5C, WIPF1, PPP1R12C, CHST11, THEMIS2, DIAPH1, STAT5A, CSK, SH3BP1, BCL3, PACS1, KHNYN, IL17RA, XAB2, CTDSP1, CSNK1G2, MAP3K11,
PLEKHO2, PPP1R18, ABCA7, TAP1, EML3, PTK2B, FBRS, CRTC2, PLEKHM2, HLA-A, LRCH4, SEPTIN9, ZYX, TMEM127, MYO9B, SUPT6H, WDR81, CYTH4, CORO1A, FERMT3, WAS, SRRM2, PIK3R5, IKZF1, SF1,
UNC93B1, WDTC1, TRAPPC14, PNPLA6, HLA-E, MOGS, FMNL1, HLA-B, STX11, ARHGAP45, ANAPC2, TMEM259, AKNA, LILRB2, ISY1-RAB43, MGAT1, STAT6, PPP6R1, RELB, STXBP2, GNAI2, CLCN7, DENND4B, TYK2, PRMT2IP,
LRP10, MAN2B1, SZRD1, RASAL3, ABCC1, TNIP1, CCND3, NBEAL2, ARHGEF1, CHPF2, CYTH1, VASP, NLRC5, MSN, CMTR1, ARHGAP30, ELL, NUCB1, SIPA1, EFHD2, PBX2, RASA3, NUP210, ATXN7L3, VSIR,
HCK, RELT, KLF13, FURIN, ADGRE5, PLCB2, PARVG, MLLT6, KLF16, MAP3K3, UNC13D, NCKAP1L, ARHGAP4, TNFRSF1B, RIN3, PTPN6, TBC1D2B, GPSM3, GRK6, UBA7, NADK, RASGRP2, ANXA11, ATXN2L, GAK
